visceral muscle fiber
Drosophila melanogaster, FlyBase phenotype annotations (phenotypic class, or the anatomical structure affected)

Muscle fiber of visceral muscles. It is uninucleate and the contractile material packs the whole fiber.

Identifier: FBbt:00005075
Parent terms: is a visceral muscle cell; is a mesodermal derivative
Child terms with annotated genes: longitudinal intestinal visceral muscle fiber (5); circular intestinal visceral muscle fiber (6); hindgut visceral muscle fiber (2)

Genes whose perturbation gives this phenotype (15):
- rols (rolling pebbles): rols<T627> (embryonic stage) PMID:11709190
- sr (stripe): sr<155> PMID:8612588
- Mef2 (Myocyte enhancer factor 2): Mef2<113> PMID:7556894; Mef2<P544> PMID:7839146
- Vrp1 (Verprolin 1): Vrp1<D30> (embryonic stage) PMID:17419994
- dnc (dunce): Pde4<dnc-M14> (larval stage) PMID:8295075; Pde4<dnc-1> (larval stage) PMID:8295075; Pde4<dnc-2> (larval stage) PMID:8295075
- msk (moleskin): msk<JF02727> (third instar larval stage) PMID:24046451; msk<4> (embryonic stage) PMID:24046451
- Sdc (Syndecan): Sdc<23> PMID:16254604
- slo (slowpoke): slo<1> (larval stage) PMID:2121887
- Mlp84B (Muscle LIM protein at 84B): Mlp84B<PΔ8-95> PMID:23729735
- Ced-12 (Ced-12): Ced-12<c06760> (embryonic stage, germline clone) PMID:24046451
- esg (escargot): esg<L2> PMID:16254604
- sls (sallimus): sls<C995> (embryonic stage) PMID:10934048; sls<B247> (embryonic stage) PMID:10934048; sls<B173> (embryonic stage) PMID:10934048; 5 more
- Pgk (Phosphoglycerate kinase): Pgk<nubian> PMID:15140922
- tn (thin): tn<MJO-429> PMID:23729735; tn<MJO-313> PMID:23729735; tn<MJO-348> PMID:23729735
- Sh (Shaker): Sh<14> PMID:2001287; Sh<14> (larval stage) PMID:2121887; Sh<11> PMID:2001287

Further genes annotated to more specific terms (9):
- Chsy (Chondroitin sulfate synthase)
- mbc (myoblast city)
- sns (sticks and stones)
- htl (heartless)
- hkb (huckebein)
- twi (twist)
- byn (brachyenteron)
- AMPKalpha (AMP-activated protein kinase alpha subunit)
- HLH54F (HLH54F)
